# thymus

Organism: Danio rerio
Source: Alliance of Genome Resources curated wild-type expression
Aspect: zebrafish anatomy

Paired organ where maturation of T-lymphocytes occurs. The adult thymus located on the dorsomedial aspect of the branchial cavity above the third pharyngeal cartilage.  The thymus undergoes a period of rapid growth beginning at about the third week and continuing for several more weeks. Accompanying this growth is a dramatic change in the shape of the thymus. It is ovoid initially and then starts to grow dorsally along the skull, forming a characteristic protrusion. During this growth period the adult pattern of rag1-positive cortex and rag1-negative medulla becomes established. The  protrusions diminish with age and the thymus gradually shrinks; at two years, the thymus is again confined to the pharynx with minimal if any protrusion.

Genes expressed here (88):
- adamts10 (ADAM metallopeptidase with thrombospondin type 1 motif, 10): (Adult, RT-PCR) PMID:25879701
- adamts12 (ADAM metallopeptidase with thrombospondin type 1 motif, 12): (Adult, RT-PCR) PMID:25879701
- adamts14 (ADAM metallopeptidase with thrombospondin type 1 motif, 14): (Adult, RT-PCR) PMID:25879701
- adamts15a (ADAM metallopeptidase with thrombospondin type 1 motif, 15a): (Adult, RT-PCR) PMID:25879701
- adamts16 (ADAM metallopeptidase with thrombospondin type 1 motif, 16): (Adult, RT-PCR) PMID:25879701
- adamts17 (ADAM metallopeptidase with thrombospondin type 1 motif, 17): (Adult, RT-PCR) PMID:25879701
- adamts18 (ADAM metallopeptidase with thrombospondin type 1 motif, 18): (Adult, RT-PCR) PMID:25879701
- adamts2a (ADAM metallopeptidase with thrombospondin type 1 motif, 2a): (Adult, RT-PCR) PMID:25879701
- adamts3 (ADAM metallopeptidase with thrombospondin type 1 motif, 3): (Adult, RT-PCR) PMID:25879701
- adamts5 (ADAM metallopeptidase with thrombospondin type 1 motif, 5 (aggrecanase-2)): (Adult, RT-PCR) PMID:25879701
- adamts6 (ADAM metallopeptidase with thrombospondin type 1 motif, 6): (Adult, RT-PCR) PMID:25879701
- adamts7 (ADAM metallopeptidase with thrombospondin type 1 motif 7): (Adult, RT-PCR) PMID:25879701
- adamts8a (ADAM metallopeptidase with thrombospondin type 1 motif, 8a): (Adult, RT-PCR) PMID:25879701
- adamts9 (ADAM metallopeptidase with thrombospondin type 1 motif, 9): (Adult, RNA in situ) PMID:25879701
- arl5c (ARF like GTPase 5C): (Larval:Day 5, RNA in situ)
- bcas2 (BCAS2 pre-mRNA processing factor): (Larval:Day 4, RNA in situ) PMID:30482793; (Larval:Protruding-mouth, RNA in situ) PMID:30482793; 1 more
- bcl11ba (BCL11 transcription factor B a): (Larval:Day 5, RNA in situ) PMID:27151951
- bcl11bb (BCL11 transcription factor B b): (Larval:Day 4, RNA in situ) PMID:19559469
- bcl6aa (BCL6 transcription repressor aa): (Larval:Day 5, RNA in situ) PMID:36389136; (Larval:Days 7-13, RNA in situ) PMID:36389136
- cbfb (core-binding factor subunit beta): (Larval:Day 4, RNA in situ) PMID:23213226
- ccl25a (C-C motif chemokine ligand 25a): (Larval:Day 4, RNA in situ) PMID:22842207; (Larval:Day 5, RNA in situ) PMID:22842207; 3 more
- ccl25b (C-C motif chemokine ligand 25b): (Larval:Protruding-mouth, RNA in situ) PMID:26300447; (Larval:Protruding-mouth, RNA in situ) PMID:22342843; 1 more
- ccr9a (C-C motif chemokine receptor 9a): (Larval:Day 5, RNA in situ) PMID:28266617; (Larval:Protruding-mouth, RNA in situ) PMID:26300447; 6 more
- ccr9b (C-C motif chemokine receptor 9b): (Larval:Day 5, RNA in situ) PMID:27151951; (Larval:Day 4, RNA in situ) PMID:32198141; 5 more
- cdca7a (cell division cycle associated 7a): (Larval:Day 4, RNA in situ) PMID:23213226
- cisha (cytokine inducible SH2 containing protein a): (Larval:Day 5, RNA in situ) PMID:24835394
- col28a2b (collagen, type XXVIII, alpha 2b): (Adult, immunohistochemistry) PMID:26235539
- coro1a (coronin 1A): (Larval:Day 4, RNA in situ) PMID:22573321; (Larval:Day 5, RNA in situ); 1 more
- crlf3 (cytokine receptor like factor 3): (Larval:Day 4, RNA in situ) PMID:35795682; (Larval:Days 7-13, RNA in situ) PMID:35795682
- csf1rb (colony stimulating factor 1 receptor, b): (Larval:Protruding-mouth, RNA in situ) PMID:33298459
- cyria (CYFIP related Rac1 interactor A): (Larval:Day 4, RNA in situ) PMID:27827822
- dll4 (delta like canonical Notch ligand 4): (Juvenile:Days 30-44, RNA in situ) PMID:37724048
- dntt (deoxynucleotidyltransferase, terminal): (Juvenile:Days 45-89, RNA in situ) PMID:17701034; (Adult, RT-PCR) PMID:17701034
- etv6 (ETS variant transcription factor 6): (Larval:Day 6, RNA in situ) PMID:25281506; (Larval:Protruding-mouth, RNA in situ) PMID:25281506
- fermt3a (FERM domain containing kindlin 3a): (Larval:Day 5, RNA in situ)
- fhl2b (four and a half LIM domains 2b): (Larval:Day 5, RNA in situ)
- foxn1 (forkhead box N1): (Larval:Days 7-13, RNA in situ) PMID:18729230; (Larval:Protruding-mouth, RNA in situ) PMID:29353058; 15 more
- foxn4 (forkhead box N4): (Juvenile:Days 30-44, RT-PCR) PMID:37724048; (Adult, RNA in situ) PMID:25131198; 1 more
- gata3 (GATA binding protein 3): (Larval:Day 5, RNA in situ) PMID:20823231
- gja1b (gap junction protein alpha 1b): (Larval:Protruding-mouth, RNA in situ) PMID:15649473
- ighm (immunoglobulin heavy constant mu): (Juvenile:Days 30-44, RT-PCR) PMID:37724048; (Juvenile:Days 45-89, RT-PCR) PMID:15685175
- ight (immunoglobulin heavy constant tau): (Adult, RT-PCR) PMID:15685175; (Juvenile:Days 45-89, RT-PCR) PMID:15685175
- ikzf1 (IKAROS family zinc finger 1 (Ikaros)): (Larval:Day 5, RNA in situ) PMID:29229770; (Larval:Day 5, RNA in situ) PMID:24835394; 44 more
- ikzf5 (IKAROS family zinc finger 5): (Larval:Protruding-mouth, RNA in situ) PMID:23499657
- il15 (interleukin 15): (Adult, RNA in situ) PMID:31822609
- il2 (interleukin 2): (Adult, RNA in situ) PMID:31822609
- il2rga (interleukin 2 receptor subunit gamma a): (Adult, RT-PCR) PMID:26590317; (Larval:Day 5, RNA in situ) PMID:26590317
- il2rgb (interleukin 2 receptor subunit gamma b): (Adult, RT-PCR) PMID:26590317
- il7 (interleukin 7): (Adult, RNA in situ) PMID:31822609; (Juvenile:Days 30-44, RNA in situ) PMID:37724048
- il7r (interleukin 7 receptor): (Larval:Day 4, RNA in situ) PMID:23213226; (Larval:Day 4, RNA in situ) PMID:29353058
- im:7156727 (im:7156727): (Larval:Day 5, RNA in situ)
- irf1a (interferon regulatory factor 1a): (Adult, RT-PCR) PMID:25535281
- irf1b (interferon regulatory factor 1b): (Adult, RT-PCR) PMID:25535281
- irf4a (interferon regulatory factor 4a): (Larval:Protruding-mouth, RNA in situ) PMID:26300447
- jak3 (Janus kinase 3 (a protein tyrosine kinase, leukocyte)): (Adult, RT-PCR) PMID:36291730; (Larval:Day 4, RNA in situ) PMID:26590317; 2 more
- lck (LCK proto-oncogene, Src family tyrosine kinase): (Larval:Day 4, RNA in situ) PMID:32198141; (Larval:Day 4, RNA in situ) PMID:26300447; 18 more
- lcp1 (lymphocyte cytosolic protein 1 (L-plastin)): (Larval:Day 5, RNA in situ) PMID:20823231; (Larval:Day 4, RNA in situ) PMID:19043417; 3 more
- linc-tcrb: (Larval:Day 5, RNA in situ) PMID:27151951; (Larval:Day 4, RNA in situ) PMID:27151951
- mcm2 (minichromosome maintenance complex component 2): (Larval:Day 4, RNA in situ) PMID:23213226
- mir142a (microRNA 142a): (Larval:Day 4, RNA in situ) PMID:24165894
- myb (MYB proto-oncogene, transcription factor): (Larval:Day 5, RNA in situ) PMID:17157041; (Larval:Day 5, RNA in situ) PMID:23132242; 28 more
- ncor2 (nuclear receptor corepressor 2): (Larval:Day 5, RNA in situ)
- ndrg1b (N-myc downstream regulated 1b): (Larval:Day 4, RNA in situ) PMID:27827822
- ndrg3a (ndrg family member 3a): (Larval:Day 4, RNA in situ) PMID:27827822
- ndrg3b (ndrg family member 3b): (Larval:Day 4, RNA in situ) PMID:27827822
- pax9 (paired box 9): (Juvenile:Days 30-44, RT-PCR) PMID:37724048
- pcna (proliferating cell nuclear antigen): (Larval:Day 5, RNA in situ) PMID:17701034; (Juvenile:Days 45-89, RNA in situ) PMID:17701034
- phf6 (PHD finger protein 6): (Adult, RT-PCR) PMID:33251223
- polm (polymerase (DNA directed), mu): (Larval:Day 5, RNA in situ) PMID:17701034; (Adult, RT-PCR) PMID:17701034; 1 more
- ptger4a (prostaglandin E receptor 4 (subtype EP4) a): (Larval:Day 4, RNA in situ) PMID:17579056; (Larval:Protruding-mouth, RNA in situ) PMID:17579056; 1 more
- pthlhb (parathyroid hormone-like hormone b): (Larval:Day 4, RNA in situ) PMID:22761277
- ptpn6 (protein tyrosine phosphatase non-receptor type 6): (Larval:Day 5, RNA in situ)
- rac2 (Rac family small GTPase 2): (Larval:Day 5, RNA in situ); (Larval:Protruding-mouth, immunohistochemistry) PMID:32198141; 1 more
- rad21a (RAD21 cohesin complex component a): (Juvenile:Days 45-89, RNA in situ) PMID:19723591
- rag1 (recombination activating 1): (Larval:Day 4, RNA in situ) PMID:27499523; (Larval:Day 4, RNA in situ) PMID:29353058; 155 more
- rag2 (recombination activating gene 2): (Larval:Protruding-mouth, RNA in situ) PMID:24445282; (Larval:Day 4, RNA in situ) PMID:24445282; 4 more
- runx3 (RUNX family transcription factor 3): (Larval:Day 4, RNA in situ) PMID:23213226
- rxfp3.2b (relaxin family peptide receptor 3.2b): (Larval:Day 4, RNA in situ) PMID:24147554
- socs1a (suppressor of cytokine signaling 1a): (Adult, RT-PCR) PMID:21421851; (Larval:Day 5, RNA in situ) PMID:21421851
- tmsb (thymosin, beta): (Adult, RT-PCR) PMID:30703548
- tnfrsf18 (tumor necrosis factor receptor superfamily, member 18): (Adult, RT-PCR) PMID:19598108
- tnfsf18 (TNF superfamily member 18): (Adult, RT-PCR) PMID:19598108
- tpm4a (tropomyosin 4a): (Larval:Day 5, RNA in situ)
- trac (T cell receptor alpha constant): (Larval:Day 5, RNA in situ) PMID:35795682; (Larval:Day 5, RNA in situ) PMID:35622134; 6 more
- trbc1: (Juvenile:Days 30-44, RNA-seq) PMID:37724048; (Juvenile:Days 30-44, RNA in situ) PMID:37724048
- trdc (T-cell receptor delta constant): (Larval:Day 5, RNA in situ) PMID:35967429; (Larval:Day 5, RNA in situ) PMID:40028343; 2 more
- wasb (WASP actin nucleation promoting factor b): (Larval:Day 5, RNA in situ)
- zbtb16a (zinc finger and BTB domain containing 16a): (Larval:Protruding-mouth, RNA in situ) PMID:26719025

Identifier: ZFA:0001078
Parent terms: is a anatomical entity; is a compound organ; part of immune system
Child terms with annotated genes: thymic epithelium (2); pro-T cell (6)
